Organism: Mus musculus
Source: miEAA, NPInter mature

microRNAs (5):
mmu-miR-1907, mmu-miR-376b-3p, mmu-miR-382-5p, mmu-miR-490-3p, mmu-miR-7220-3p

microRNA set: RP23-397L11.2
